N-acetylneuraminate 9-O-acetyltransferase activity
Homo sapiens, Gene Ontology annotations

Catalysis of the reaction: CMP-N-acetyl-beta-neuraminate + acetyl-CoA = CMP-N-acetyl-9-O-acetyl-beta-neuraminate + CoA.

Identifier: GO:0047186
Synonyms: N-acetylneuraminate 7-O(or 9-O)-acetyltransferase activity
Parent terms: is a O-acetyltransferase activity
Aspect: molecular function
Evidence codes: IBA biological aspect of ancestor; IDA direct assay; IEA electronic annotation; IMP mutant phenotype

Genes annotated directly (2):
- CASD1 (CAS1 domain sialic acid O acetyltransferase 1): enables, IDA PMID:26169044; IEA; IBA
- NXPE1 (neurexophilin and PC-esterase domain family member 1): enables, IMP PMID:40067145; IMP PMID:40425538
